Organism: Homo sapiens
Source: CellMarker 2.0
Tissue: Choroid plexus
Condition: normal

Marker genes (2):
- PDGFRβ: experiment (PMID 32586411)
- ANPEP (alanyl aminopeptidase, membrane): reported as CD13; experiment (PMID 32586411)

Cell type: Pericyte, Choroid plexus
Cell Ontology: CL:0000669
Papers: Global alterations to the choroid plexus blood-CSF barrier in amyotrophic lateral sclerosis. Acta neuropathologica communications 2020 (PMID 32586411)
